Organism: Caenorhabditis elegans
Source: Gene Ontology annotations
Aspect: biological process
Evidence codes: IBA biological aspect of ancestor; IGI genetic interaction; IMP mutant phenotype

Genes annotated directly (8):
- ubxn-1 (UBX domain-containing protein 1): involved in, IGI with ubxn-3, ubxn-2 (has input tra-1) PMID:20977550
- mbk-2 (Dual specificity tyrosine-phosphorylation-regulated kinase mbk-2): involved in, IMP PMID:12967564
- sma-4 (Dwarfin sma-4;MH2 domain-containing protein): involved in, IMP PMID:12397107
- sma-6 (Serine/threonine-protein kinase receptor sma-6): involved in, IMP PMID:12397107
- sft-4 (Surfeit locus protein 4 homolog): involved in, IMP PMID:24785082
- swah-1 (ANK_REP_REGION domain-containing protein): involved in, IBA
- ubxn-2 (SEP domain-containing protein;UBX domain-containing protein;UBX domain-containing protein 2): involved in, IGI with ubxn-3, ubxn-1 (has input tra-1) PMID:20977550
- ubxn-3 (UBX domain-containing protein 3): involved in, IGI with ubxn-2, ubxn-1 (has input tra-1) PMID:20977550

Further genes annotated to more specific terms (32):
acs-19 atx-3 bed-2 C28A5.6 C44H4.6 cdc-48.1 cdc-7 cdk-1 cni-1 daf-16 eor-1 F46H5.2 fzr-1 fzy-1 gsk-3 gskl-1 hecd-1 K09C6.2 K09C6.7 K09C6.8 kin-19 kin-20 let-23 mpk-1 nipi-3
pry-1 R08E3.3 ufd-2 Y54G2A.18 Y59C2A.2 ZC13.1 zyg-11

GO term: positive regulation of protein catabolic process
Any process that activates or increases the frequency, rate or extent of the chemical reactions and pathways resulting in the breakdown of a protein by the destruction of the native, active configuration, with or without the hydrolysis of peptide bonds.
Identifier: GO:0045732
Synonyms: positive regulation of cellular protein breakdown; positive regulation of cellular protein catabolic process; positive regulation of cellular protein catabolism; positive regulation of cellular protein degradation; positive regulation of protein breakdown; positive regulation of protein catabolism
Parent terms: is a positive regulation of catabolic process; is a regulation of protein catabolic process; is a positive regulation of protein metabolic process
Regulates: positively regulates protein catabolic process
Child terms with annotated genes: positive regulation of proteasomal protein catabolic process (31); positive regulation of ubiquitin-dependent protein catabolic process (29)
